# macrophage differentiation (GO:0030225)

Organism: Danio rerio
Source: FishEnrichr library GO Biological Process GeneRIF Predicted zscore
Set type: genes predicted for the term from their co-expression with genes already linked to it

Genes (84):
ahr2, ak2, apol1, aqp3a, arl6ip1, cap1, cd2ap, cebp1, cebpa, cfl1l, creb3l2, ctsk, cxcr4b, cybb, dlx3b, dusp6, enpp1, enpp2, entpd1, erg, fli1rs, flna, foxc1b, fzd2, gadd45aa,
glrx2, gpr183a, grhl1, grna, havcr1, hlx1, hs1bp3, id3, ifi30a, inpp5d, jupa, klf2b, klf4, krt8, lum, lyn, m6pr, mafba, mmp14a, mmp14b, mmp25b, mpeg1.1, mpx, msna, myb,
naca, nme2b.1, pak2a, pitpnaa, ponzr1, ptbp1a, ptpn6, rab1ab, rac2, rgs2, rhoaa, rpl3, rpl5a, scinlb, selp, slc7a3a, slc7a7, snx5, spi1b, stat3, sting1, swap70b, tlr3, tlr5a, tlr5b,
tmsb4x, tnfb, tnfrsf1a, tp63, trpv1, wasb, wnt5a, xbp1, ybx1
